Organism: Homo sapiens
Source: ChEA3 tissue library, circulatory
Content: genes co-expressed with the factor in samples of this tissue

Co-expressed genes (300):
ABCD1, CHPF2, ZBTB7B, SLC12A4, AP2A1, PLXNB2, AMPD2, PHLDA3, RAB11FIP5, SHB, EVI5L, P3H4, C22orf23, POFUT2, PLXNA3, MYO9B, B4GALT7, PPP2R5B, GALNT2, RNF123, RTL6, ACTN1, LRP10, SURF4, GBF1,
NIBAN2, ATP13A1, HPS6, AFAP1, ABL1, RUSF1, TRIM32, NACC1, PLPPR2, P4HB, CLSTN1, SBF1, BMP1, SNPH, SEC61A1, CEP170B, PLOD1, PPP6R2, GNA11, SLC16A3, DNAJC5, IPO13, FKBP10, SCARF2, NDST1,
TEKTIP1, PLXNA1, RUSC2, SLC38A10, SLC39A7, SH3BP5L, FLYWCH1, GPSM1, ARHGEF18, ZNF668, SLC38A12, INPPL1, KIF7, CNOT12, TM9SF1, TMEM129, ERBB2, MTCL1, USP35, PACS1, COPG1, PLOD3, TLN1, ABCA2, PYCR1,
SKIC2, DOK4, FXR2, ZNF646, IRF2BP1, SCYL1, OSBPL5, TMEM250, P3H1, STIMATE, CPLANE2, TMEM115, LIMK1, MAP3K10, SEPTIN9, B3GALT6, ABCC10, VPS26B, MAPK7, FGFRL1, ZBTB47, YIF1A, ZFP41, ZBTB22, CTIF,
EARS2, AJM1, RPTOR, ANXA6, CD99L2, NCDN, KLHL25, PDLIM7, DGKQ, GIPC1, PPP1R9B, NR1H2, TRIM3, RCN3, MAPRE3, EXOC7, IGSF8, DNAAF8, PREB, DBNL, HDLBP, LRRC41, LONP1, NPR2, NCKAP5L,
NEK6, TECPR2, SPRN, ALG12, NLRX1, ZNF526, PTCHD3P1, SLC35C1, ADGRB2, ACAP3, ATG9A, SIDT2, UPF1, TBL2, EXT1, TMEM63B, TTLL11, PHRF1, PCDHGB5, SMG6, MRC2, CD276, B4GALT2, USP20, TRPV2,
MOGS, ARFGAP1, PTDSS2, PCBP4, SLC39A13, ATP13A2, ZBTB4, PITPNM1, PELI3, SMPD1, CKAP4, ZNF672, MAN1B1, ZER1, SEC16A, UBFD1, ERCC2, DCTN1, GALNT10, P3H3, KCTD21, TM9SF4, LOXL2, SYDE1, KSR1,
MMP14, MIER2, PEX6, IQSEC2, MMP17, KIAA2013, FKBP8, PLCD1, SLC35B2, PI4KB, GPC1, GOSR2, BEND3P3, PCNX3, SERPINH1, PANX2, CERCAM, TCAF1P1, MICAL2, YIPF2, LASP1, DEXI, LTBP2, MICALL1, JMJD4,
CD151, FAM234A, TRAF3, RABGGTA, CNTNAP1, TMEM132A, ATOSB, DVL1, WDR24, CAPN5, MYO1C, MGRN1, SPRYD3, KATNIP, PHETA1, SND1, BET1L, KIF1C, TMEM256-PLSCR3, LINC02693, MEGF8, UFSP1, CDKN1A, LZTS2, CRAT,
LAMB2, PSKH1, BCL9L, ZNF629, GMPPA, PIK3R2, ZBTB45, MICAL1, ARSA, CREB3, TADA3, INTS1, GDI1, ZNF469, STIM1, DGCR2, FURIN, ERGIC1, RETSAT, SLC33A2, NOMO2, ZNF319, ACOX3, FN1, LRP3,
IQCE, TMED3, TMCC2, FLNA, INTS5, FKRP, RIC8A, NR2F6, AHRR, HHIPL1, ARHGEF2, KIRREL1, MIB2, MAGED1, TOLLIP, ABCF3, GPAT4, TBC1D20, PLIN3, WDR1, HDAC11, KLC2, SIL1, AKT1, CANT1,
PKD1, PXDN, ZNF497, GPR108, PIP5K1C, RNH1, SCAF1, MGAT4B, INF2, RRBP1, MAN2B1, PPP1R37, MAEA, AGPAT3, SLC26A1, HIC1, ST3GAL3, ZNF275, MAP7D1, FOXO3B, ABCB8, SBNO2, LZTR1, NCLN, RNF187

Transcription factor: NACC2 (NACC family member 2)
